Transcription factor: Rara (retinoic acid receptor, alpha)
Organism: Mus musculus
Source: UniBind robust binding sites (part 1 of 6)
Method: ChIP-seq peaks with a well-placed motif match, within 1000 bases of a transcription start site; from most of the collection's experiments

Genes with a site, most supported first (15725):
Rarb, Gm48162, Rbks, Babam2, Pcmtd1, ENSMUSG00000102766, Myo1b, Cdk15, Cnot9, Usp37, Plekha6, Gm26685, Dedd, Sgk1, Pbld2, Ado, Hacl2, Tmem259, LOC118567817, Cnot2, Gm31593, Ap1b1, Hnrnpab, Atox1, Rai1,
Shmt1, Rpa1, Smyd4, Mbtd1, Rara, 1810010H24Rik, Dnajc27, Cfl2, ENSMUSG00000113209, Gtpbp4, Mrs2, Nqo2, Ssr1, Iars1, Macroh2a1, Gm47585, ENSMUSG00000110393, Fam169a, Chchd1, ENSMUSG00000097577, Kat6b, Gm32307, Ppif, Dph3, Oxnad1,
Vwa8, Amacr, Aco2, Phf5a, Sco2, Snx29, Bmerb1, Ifitm7, Tmem191, ENSMUSG00000097621, Tmem39a, Atp5pf, Mpc1, Hagh, Fahd1, U2af1, Enpp4, Alkbh7, Ndufa2, Ik, Lman1, 4930503L19Rik, Stard6, Mbd2, Haus1,
Atp5f1a, Ndufs8, Taf6l, Fads1, Fubp3, Dab2ip, A930018P22Rik, Zfp770, Itpka, Gm25857, Trpm7, Ap5s1, Gpcpd1, Zfp133-ps, Cst3, Gm14225, Atp5f1e, Cog6, Lekr1, Iqgap3, ENSMUSG00000087610, Acp6, Chd1l, Gm43075, Eif4e,
Mir1956, Gipc2, ENSMUSG00000097293, Ubap1, Tomm5, Slc25a51, 2610528J11Rik, Tmem222, Zbtb40, ENSMUSG00000048406, Rbpj, Guf1, ENSMUSG00000107291, Wsb2, Rita1, Acad12, Atxn2, Ywhag, Rasl11a, Samtor, Tatdn2, Phc1, ENSMUSG00000087371, Fbxo17, Slc6a16,
Clpb, Bola2, Slx1b, Srcap, 1700008J07Rik, Kxd1, Fkbp8, Lsm4, Rab8a, Gm16091, Fam32a, Pla2g15, Sntb2, Chmp1a, Spata33, Acp5, Etfa, 4930461G14Rik, Smad6, Ttk, U2surp, Gm28424, Wdr82, Prkar2a, Shisa5,
Ccdc13, Porcn, Rb1cc1, ENSMUSG00000090031, Kansl3, Coq10b, ENSMUSG00000103030, Fastkd2, Mdh1b, Dnpep, Cryzl2, Nek2, Gm38037, Rmnd1, Dcph1, Cd164, Psap, Gm33035, Cabin1, Dip2a, Pttg1ip, Sbno2, Mbd3, B4galnt1, Naca,
Pes1, Acyp2, Ranbp17, Lsm11, Hint1, Pld6, Zkscan6, Tnfsf13os, Rap1gap2, Ankrd40, Cbx1, Gm53036, Ghdc, Slc25a39, Hectd1, Daam1, Dhrs7l, Wars1, Wdr25, Ankrd9, Ryr2, Lyst, Gmnn, ENSMUSG00000114491, Fam120a,
Eif4e1b, Gm16249, Tmed9, ENSMUSG00000021557, ENSMUSG00000114526, Arl15, ENSMUSG00000072723, Gm26661, Sec24c, ENSMUSG00000114875, Ankrd28, ENSMUSG00000115209, Pspc1, Zmym2, Pcca, Gm48926, Cyc1, Tab1, Ndufa6, Senp1, ENSMUSG00000097150, Cacnb3, Letmd1, ENSMUSG00000097827, Dnaja3,
Smpd4, Etv5, Tfrc, Tnk2, Cox17, ENSMUSG00000095464, Gm5091, Zfp53, Gm26885, Tmem217b, Mymx, Rnf125, Wnt8a, Spry4, ENSMUSG00000118257, Dmxl1, Rbm14, Gm21992, Pola2, Gm50198, Eml3, Rom1, Armh3, 4930505N22Rik, Dennd10,
Ptf1a, St6galnac6, Nr6a1, Slc43a1, Ptpmt1, ENSMUSG00000091037, Mdk, Fjx1, ENSMUSG00000099470, Tmem87a, Ganc, Stk35, Src, Acot8, Zswim3, Nelfcd, Ctsz, Ppdpf, Mrps28, Mecom, ENSMUSG00000085702, Anxa5, 1810062G17Rik, Mir7009, Schip1,
Etfdh, 4930579G24Rik, Dennd2c, Magi3, Hadh, ENSMUSG00000087614, Rgs3, Alg6, Cyb5rl, Mrpl37, Nsun4, St3gal3, Hivep3, Zdhhc18, Asap3, Zfp513, Grpel1, 2210406O10Rik, Adgra3, Gm42460, Smim20, ENSMUSG00000093029, C330024D21Rik, Grk3, 1700069L16Rik,
Foxn4, Acad10, Brap, Pptc7, Sbno1, ENSMUSG00000099144, Ubc, Gm10382, Wbscr25, Por, Cops6, Adap1, Gna12, ENSMUSG00000098039, Exoc4, Stra8, Mkrn1, Gm10244, Mrps33, Tafa4, Lpar5, Pyroxd1, Tnnt1, Brsk1, Meiosin,
Bcam, Gm26600, Lipe, 4732471J01Rik, Dmac2, 2310022A10Rik, Capns1, Nphs1os, Gm33989, Dhdh, Kdelr1, Zfp710, Mesd, Gm49493, AI467606, Sirt3, Psmd13, Cln8, Adgra2, Zfp930, Homer3, Mpv17l2, Il15, Gadd45gip1, ENSMUSG00000003812,
Gm45640, Cx3cl1, Dok4, Gm31036, Cenpt, Afg3l1, Rab4a, Prdm10, 4930517E14Rik, Siae, Spa17, 2010007H06Rik, Pou2af3, Fdx1, Slc35f2, Insyn1, Vps13c, Tfdp2, Cep70, Amt, Klhdc8b, Ccdc71, Uqcrc1, 4930520O04Rik, Csrnp1,
Myrip, Usp9x, Dusp9, Abcb7, Gm28785, Unc50, Coa5, Stat4, Maip1, Tyw5, Tmem237, ENSMUSG00000097573, Wdr12, Eef1b2, Ndufs1, ENSMUSG00000098850, Idh1, Zranb3, F730311O21Rik, Snrpe, 4930527J03Rik, Gm18036, Gm38245, Gm37691, Katna1,
Adgrg6, Ccn2, Gm26564, Mir1929, P4ha1, Dna2, Agpat3, ENSMUSG00000112641, Bsg, Stk11, Smim44, Sycp3, Nr2c1, Pan2, Erbb3, Kremen1, Fignl1, ENSMUSG00000085035, Vps54, ENSMUSG00000088010, Pank3, Pttg1, Adam19, Rnf227, Myo18a,
Slc13a2, Rhot1, Mllt6, Gjc1, Cpsf4l, Slc25a19, Gaa, Rnf213, Gm48532, ENSMUSG00000103287, Platr19, Gm49326, Pcnx4, Rps6kl1, Gstz1, Pomt2, Gm20604, B3galnt2, Gli3, Cdk13, E2f3, Sirt5, Rnf182, Susd3, Isca1,
ENSMUSG00000089875, Gm48795, Ndufs6, Mrpl36, Ssbp2, Otp, Gfm2, Nsa2, Hexb, Vcl, Mapk8, Fam25a, Gm8353, Oxa1l, Haus4, Irf9, Rec8, Dleu7, Slc39a14, Lrch1, Tsc22d1, Gpr180, Ubac2, ENSMUSG00000102112, Tm9sf2,
ENSMUSG00000085615, ENSMUSG00000115355, Oxr1, Slc39a4, Ppp1r16a, Commd5, Gga1, Adsl, Tbc1d22a, Kif21a, Asb8, Tuba1c, Dnajc22, Nckap5l, Krt79, Pam16, Pmm2, Tmem186, Gm38619, Tra2b, Rfc4, ENSMUSG00000116733, Cep97, Senp7, Tomm70a,
Gabpa, B230307C23Rik, ENSMUSG00000097874, Gm5165, Sox8, Cerox1, Stub1, Wfikkn1, ENSMUSG00000094969, Gm36199, Gm50102, Pex39, Ttc7, 4833418N02Rik, Gm1976, Crem, Osbpl1a, Ino80c, Gm22788, Spata24, Gm50318, Ndst1, Seh1l, Gm26910, Gm26202,
Cpt1a, Mrpl11, Slc29a2, Znrd2, Gm50387, ENSMUSG00000117700, Gm50101, Il33, Hectd2, Got1, Scd2, Sema4g, Gm29594, ENSMUSG00000097636, Shoc2, Bbip1, Upf2, ENSMUSG00000065644, Uck1, Hspa5, Wdsub1, ENSMUSG00000064263, Pdk1, Celf1, Lrp4,
Chp1, Exd1, Capn3, Zfp106, Ebf4, Ddrgk1, Gm38455, Trib3, Tti1, Rprd1b, Spint4, Prex1, Gm14261, Mtg2, Hrh3, Zgpat, Arfrp1, Pex2, Dnajc19, Mme, Muc1, Hax1, Gm19710, Gm16048, ENSMUSG00000085956,
Gabpb2, Gm16740, BC028528, Nras, Gm15540, Gdf6, Zfp292, Frmpd1, Hdhd3, Slc35d1, Coa7, Faah, Kif2c, Eva1b, Rcc1, Crybg2, ENSMUSG00000066178, Luzp1, ENSMUSG00000097620, Hspb7, Abcb8, Fastk, Letm1, Lgi2, Gm43705,
Mrpl1, Wdfy3, ENSMUSG00000106492, Rcc1l, B230377A18Rik, Gtf2ird1, ENSMUSG00000094372, Pop7, 9130604C24Rik, Agfg2, Nyap1, Gm43338, Uspl1, Mm2pr, Pdk4, Kcnd2, Irf5, Cald1, Gm26008, Smyd5, Cfap92, Irak2, Gm43912, Raf1, Slc2a3,
Mir200c, Gm15884, Mir3098, Prmt8, Foxm1, Gprc5a, Ttyh1, Pnma8b, Fbxo27, Fam98c, ENSMUSG00000099098, Yif1b, Gm26810, Tmem147, Tmem147os, Zfp473, Akt1s1, Tbc1d17, Mir707, Gm44969, Gm44627, Anpep, Blm, BC048679, Whamm,
Cfap161, Ccdc83, Rps3, Snord15a, Plekhb1, Coq7, Gde1, Slc5a11, ENSMUSG00000109104, Hmx3, Oat, Edrf1, Dusp8, ENSMUSG00000109958, ENSMUSG00000109582, 2610005L07Rik, Stox2, Pgpep1, Use1, Mrpl34, Ap1m1, Tradd, Fbxl8, Tppp3, Gm27956,
Rpl10-ps2, Zfhx3, Cog4, Sf3b3, Fdx2, Gm49373, Tirap, Srpra, Foxred1, Esam, Gm48710, Mir100hg, ENSMUSG00000111462, ENSMUSG00000110773, Imp3, Gnb5, ENSMUSG00000111348, Gsta4, 9330159M07Rik, Gm26611, Nudt16, 1700102P08Rik, Gm49209, ENSMUSG00000111639, Mobp,
Nktr, Otud5, Fundc1, Rhox11, Snx12, Med12, Cxcr3, Tsix, Lypla1, Gm37988, Rgs20, Prdm14, Gsta3, Mrps9, Akap19, Abi2, Bard1, ENSMUSG00000093843, Gm47955, Trip12, Fbxo36, Inpp5d, Ube2f, Hes6, Dusp28,
Ing5, ENSMUSG00000097648, Steap3, Insig2, Gm37174, Nuak2, Shisa4, ENSMUSG00000097113, Nr5a2, Ivns1abp, ENSMUSG00000100954, Mpc2, Dcaf6, Rcsd1, Rxrg, Gm36937, Cfap45, Wdr26, Dusp10, 1700056E22Rik, A730013G03Rik, Akap12, Nhsl1, Tnfaip3, Rnf146,
Rsph4a, Traf3ip2, Gm16364, ENSMUSG00000111358, Afg1l, Mtres1, Lims1, Lrrc20, D830039M14Rik, Aifm2, Nrbf2, Cabcoco1, Rhobtb1, Ipmk, Gstt2, Rrp1, Rnf126, Gm16104, Sirt6, Uqcc6, Tcp11l2, Fbxo7, ENSMUSG00000097692, Gm26357, Slc25a3,
Gm48868, Mrpl42, ENSMUSG00000111926, Rxylt1, Coq10a, Rnf185, 8430429K09Rik, Rnf215, Ogdh, Gm11992, Sun3, Spdl1, Trim7, Cdk2ap1rt, Gfpt2, Col23a1, Gm45605, 2410006H16Rik, Trim16, Gm12304, Slc43a2, Crk, Abr, Pipox, Spag5,
Crlf3, Rasl10b, Ppm1d, Akap1, Rsad1, Phb1, Ube2z, Atp5mc1, ENSMUSG00000075589, Osbpl7, Gm11574, Krt222, Hspb9, Dhx8, Nags, ENSMUSG00000087339, Gm11712, Acox1, Ten1, Prcd, Gm11770, Aspscr1, Pfn4, Fam228b, Gm40271,
Hpcal1, Gm48667, Asap2, Trappc12, Ifrd1, Gm7008, Mir1938, Egln3, Sptssa, Mettl28, Srp54a, Ppp2r3c, Prorp, Nfkbia, Slc25a21, Gm22973, Lrrc9, Six4, Fntb, Churc1, Gm47765, ENSMUSG00000044062, Plekhd1, Rbm25, Ptgr2,
Tmem63c, Trmt61a, Atp5mj, ENSMUSG00000092720, Gm47884, H1f2, Gm40909, Gcnt2, 4833439L19Rik, ENSMUSG00000097399, Naa35, Cdc14b, 1810034E14Rik, Gm53045, Prss47, Gm40983, Gm48170, Uqcrb, Ramacl, Zfp729a, ENSMUSG00000114923, Sdha, Ccdc127, Atg10, Tent2,
Gm48287, Pde4d, Mrps30, ENSMUSG00000097411, Cfap20dc, 4930455B14Rik, Gm48163, Vdac2, A430057M04Rik, Comtd1, Ccdc66, Uqcc5, ENSMUSG00000115702, Dlgap5, ENSMUSG00000115376, Ccnb1ip1, Gm49256, Slc7a7, Lrp10, ENSMUSG00000115767, Dcaf11, ENSMUSG00000053588, Sdr39u1, Ska3, Mrpl57,
Fgf9, Rcbtb1, Kpna3, Ctsb, Rp1l1, Pbk, Rhobtb2, Kbtbd7, Cln5, Gm37495, Clybl, ENSMUSG00000095311, Vps13b, Pabpc1, Chrac1, Nrbp2, Dgat1, Gm49490, ENSMUSG00000097085, Tef, Gm49539, Tafa5, Pus7l, Irak4, ENSMUSG00000097414,
Gm49449, 4930578M01Rik, Racgap1, Larp4, ENSMUSG00000100084, Atf1, Nr4a1, Rarg, Zfp385a, Zfp263, Hmox2, Ppm1f, Lztr1, Ranbp1, Trmt2a, Gm15760, Eif4g1, Pigx, Cep19, Zfp148, Rpl24, Gm28037, Cyyr1, Paxbp1, 4931406G06Rik,
A930006K02Rik, Gm49626, Gm49625, Atp5po, ENSMUSG00000087190, 6530411M01Rik, Gm53023, Srrm2, Tedc2, Metrn, Mettl26, Fam234a, ENSMUSG00000086485, Tcp11, Gm50238, ENSMUSG00000097714, Rnf8, ENSMUSG00000098374, ENSMUSG00000117376, Gm49999, H2-Q2, H2-T13, H2-M5, F630040K05Rik, Tjap1,
Mrpl2, Klc4, Ubr2, Satb1, Mydgf, Dpp9, Safb, Ndufa11, Vmac, Dus3l, Khsrp, Ddx11, Gm49967, Pigf, Cript, Rbbp8, Gm50069, Mapre2, Rprd1a, ENSMUSG00000095437, Epb41l4a, Ankhd1, Rnf14, Nr3c1, Tubb6,
Epg5, Rbfaos, Gm45871, Ctsf, LOC132660285, Sipa1, Vps51, Cdca5, Zfpl1, Dnajc4, Naa40, Myrf, 2410080I02Rik, Tjp2, Pum3, Exoc6, ENSMUSG00000118335, ENSMUSG00000097740, As3mt, Slk, Gm50394, Cacul1, ENSMUSG00000092655, Camk1d, Plxdc2,
Gm13330, Qsox2, Brd3, Ddx31, Gtf3c4, Setx, Dync2i2, Set, Crat, Ptpa, Mapkap1, Csrnp3, Erich2, Erich2os, Mtx2, ENSMUSG00000089015, Nfe2l2, E030042O20Rik, Gm13807, Caprin1, Rad51, Spint1, Map1a, Gm52974, Idh3b,
Tasp1, Ndufaf5, Esf1, ENSMUSG00000001768, Rbck1, ENSMUSG00000093306, ENSMUSG00000089499, Cdk5rap1, Snta1, Ergic3, 6430550D23Rik, Dhx35, Gm25881, Sulf2, Gm14267, Phactr3, Srms, Zfp512b, Tcea2, Ca3, Gm2979, Ndufb5, Mrpl47, Noct, Ufm1,
Tsc22d2, Serp1, Eif2a, Gm16129, 4931440P22Rik, Mir8120, Gask1b, Ntrk1, Naxe, Arhgef2, ENSMUSG00000093390, S100a16, Them4, Zfp687, Cdc42se1, Mllt11, ENSMUSG00000095701, Wdr77, Atp5pb, Gm42890, Sars1, ENSMUSG00000088185, ENSMUSG00000106125, Bcar3, Mettl14,
Ank2, Gm43072, Cyp2u1, ENSMUSG00000097761, Zranb2, ENSMUSG00000105834, Ankrd13c, Tmem64, Ankrd6, Ndufb6, ENSMUSG00000087730, Dcaf12, Galt, Arhgef39, Caap1, Dnajc6, Med8, Szt2, Cdc20, Kcnq4, Heyl, Mycbp, Dnali1, Snip1, Mrps15,
Zscan20, Phc2, Gm15906, 1700003M07Rik, ENSMUSG00000101493, Micos10, Necap2, 4930455G09Rik, ENSMUSG00000086949, Steap1, Sema3e, A630072M18Rik, Rsbn1l, Tomm7, Cnpy1, Selenoi, Agbl5, Khk, Pisd, Cd38, ENSMUSG00000093780, Rbm47, Gm26725, Bend4, ENSMUSG00000097840,
ENSMUSG00000106832, Gm42737, Cep135, Mir5098, Csn3, Spp1, Gm42793, 1700028D13Rik, Rnf10, Gm42473, Drc10, Tpcn1, Gm42657, Pheta1, ENSMUSG00000104719, Anapc7, Anapc5, Gm38102, Ogfod2, ENSMUSG00000085433, Tmem248, Gm6598, Mettl27, ENSMUSG00000085026, Ephb4,
Fbxo24, Dnaaf5, Mrm2, Nudt1, Rbakdn, Zfp655, Sgce, Ptprz1, Ndufa5, Calu, Chchd3, Cyren, Agk, Arhgef5, Gm44731, Cul1, ENSMUSG00000052241, Zfp775, ENSMUSG00000085696, Hoxa5, Polr1a, Ptcd3, Gm28719, Efcc1, Gm44210,
Gm44044, Gm38167, Hnrnpf, Rasgef1a, Apobec1, Tspan9, Cmas, Tm7sf3, Isoc2b, Zfp865, Fbxo46, Gm44659, Rab4b, Gm44632, Zfp383, ENSMUSG00000097750, Gpi1, Gm44837, Chst8, Cebpa, Gm45091, Uri1, Ccne1, 1700008O03Rik, Emc10,
Garin5a, Myh14, Cpt1c, Irf3, Bcl2l12, Nucb1, Gm44950, Fah, Hikeshi, Ndufc2, Inppl1, Folr1, Stim1, Tmem9b, 4930431P19Rik, 4930543E12Rik, Rras2, Plekha7, Knop1, Iqck, Ndufab1, Sh2b1, Mylpf, Zfp768, Zfp689,
B130055M24Rik, Trim72, Gm45299, Ptdss2, Elavl1, Slc9d1, Dcun1d2, ENSMUSG00000107742, Xkr5, Plekha2, ENSMUSG00000110148, Ash2l, Plpbp, ENSMUSG00000091154, Mtus1, Triml2, Slc25a4, Cdkn2aip, Palld, Gatad2a, Gdf15, Mast3, Ankle1, Mir6769b, Hsh2d,
Calr3, 1700030K09Rik, Smim7, Tmem184c, ENSMUSG00000110057, Slc10a7, Rbmxl1, Gm8077, Anapc10, Hhip, Ndufb7, Ddx39a, ENSMUSG00000118643, Hook2, Chd9, Nup93, Usb1, Zfp319, ENSMUSG00000110489, ENSMUSG00000110661, Cmtm3, Ciao2b, Matcap1, ENSMUSG00000110611, Ist1,
Atxn1l, Aars1, Zfp1, Gm22827, ENSMUSG00000097812, Zfpm1, Def8, Ccsap, Gm45746, Arhgap42, Smco4, Chordc1, Mrpl4, Icam4, Rgl3, Gm16096, Tlcd5, Pou2f3, Usp2, Abcg4, Gm47231, 4930448E22Rik, Rab39a, Idh3a, Mir6385,
Trip4, Csnk1g1, Ice2, Rab27a, Lrrc1, ENSMUSG00000065037, C920006O11Rik, Cyb5r4, Dipk2a, Nck1, Alas1, Gm33564, Arih2, Ccdc51, Tma7, Ccr4, ENSMUSG00000097821, Gpd1l, Azi2, Gm33460, Xirp1, AA414768, Pabir2, Nr0b1, Pola1,
Gspt2, Acot9, Zrsr2, Gm39590, Sulf1, Msc, Smap1, Gm37335, Lman2l, Cnnm4, Cox5b, Inpp4a, ENSMUSG00000102231, Cnot11, Tgfbrap1, Inpp1, Hspd1, Hspe1, Plcl1, Satb2, 1700066M21Rik, 4930558J18Rik, Cflar, Rpe, Igfbp2,
Aamp, Pnkd, Cyp27a1, Abcb6, A630095N17Rik, Speg, Slc4a3, Wdfy1, ENSMUSG00000104497, ENSMUSG00000100744, Slc19a3, Itm2c, Lrrfip1, Gm29099, Gm28086, Stk25, Gm28536, D2hgdh, Phlpp1, Gm20753, Clasp1, Epb41l5, Ccnt2, 2900009J06Rik, Gm38026,
Cdk18, Gm29629, Ube2t, Lgr6, Tmem9, ENSMUSG00000097448, Dennd1b, Gm37045, Kcnt2, Tpr, Odr4, Niban1, Edem3, 2810414N06Rik, Lamc1, Shcbp1l, Glul, Teddm2, Mir8114, BC034090, Kifap3, Cfap126, Pex19, Pigm, Hnrnpu,
Parp1, Cnih4, Enah, Rrp15, ENSMUSG00000097784, Spata17, Gpatch2, Mtrf1l, Lats1, Rab32, Utrn, B230208H11Rik, Phactr2, ENSMUSG00000019865, Vta1, 4930405J17Rik, Tbpl1, LOC139637970, Med23, Epb41l2, Gm30698, Ncoa7, Clvs2, Calhm6, Tube1,
Fam229b, Qrsl1, Rtn4ip1, Supv3l1, 4930507D05Rik, Gm31763, Reep3, Gm49454, Tfam, Ddt, Mif, Trappc10, Plpp2, Gm25794, Gpx4, Ndufs7, Rps15, Timm13, Slc39a3, Tbxa2r, Ncln, AU041133, Fhl4, Tmem263, Pwp1,
Mir1931, Gm34921, Ppp1r12a, Gm47524, Yeats4, Gm48772, Gm35696, Gm47972, Lrp1, Gm29585, Pa2g4, Pym1, Gm31793, Zmat5, Nf2, Urgcp, Ube2d-ps, Ddx56, Ccm2, Egfr, Fancl, Nudcd2, Hmmr, Ccnjl, Ublcp1,
Cnot6, Canx, Rufy1, Clk4, Msantd5l, Nhp2, Rmnd5b, Sec24a, Irf1, Gm12224, Fnip1, Slc36a3os, Mfap3, Fam114a2, Larp1, Cnot8, Arf1, Tom1l2, Drc3, Tmem11, Natd1, Slc47a1, Mapk7, Sack1g, Ncor1,
Cdrt4, Cdrt4os2, Usp43, Stx8, Cfap52, Ntn1, Per1, Ube2g1, Tsr1, Hic1, Mir22hg, Pitpna, Gm45027, Phf12, Proca1, Pigs, Gm25867, Myo1d, Nle1, Tada2a, Cltc, Gm22387, ENSMUSG00000098641, ENSMUSG00000104896, Msi2,
C030037D09Rik, Gm23507, Scpep1os, Lrrc59, ENSMUSG00000085578, 4833417C18Rik, Gm37179, ENSMUSG00000081249, Nfe2l1, Mrpl45, Cdk12, Acly, Rdm1, ENSMUSG00000065767, Dusp3, Cfap97d1, Atxn7l3, Grn, Fam171a2, Map3k14, ENSMUSG00000078635, Lyzl6, Kansl1, Tlk2, Smarcd2,
Cep95, Ddx5, Nol11, Mtnap1, Vcf1, Otop2, Armc7, Rnf157, Jmjd6, Mettl23, Snhg20, ENSMUSG00000088529, Mir6516, Tmc8, Cyth1, ENSMUSG00000085548, Slc25a10, ENSMUSG00000086929, Dus1l, Fasn, Ogfod3, Foxk2, Rab10os, Rab10, Gm48607,
Kcnf1, Gm9229, Zfp996, Gm49370, Gm40847, Taf1b, Adi1, G2e3, Dtd2, ENSMUSG00000096349, Dhrs7, Susd6, Gm47941, Acot6, Jdp2, Gm47863, Flvcr2, Vash1, Adck1, Gm5655, Psmc1, Calm1, Ttc7b, Trip11, ENSMUSG00000093579,
Cpsf2, Ndufb1, Gm24334, Tecpr2, Cinp, Crip2, Esyt2, Gm48079, Itgb8, Gm47882, Psma2, Mrpl32, ENSMUSG00000097806, Sfrp4, H4c11, H2bc12, H2ac12, Btn1a1, H2bc7, Acot13, Tdp2, Nrsn1, Tmem14c, Hivep1, Mcur1,
Gm33195, Dtnbp1, Card19, Nxnl2, Cks2, Thoc3, Rnf44, Lman2, Smad5, ENSMUSG00000098614, ENSMUSG00000098732, Hnrnpa0, Habp4, Zfp640, Zfp748, 9430065F17Rik, Gm48000, Vcan, Arsb, Gm47210, Aggf1, Polk, Cert1, Gm48133, Ocln,
Pik3r1, Nln, Sgtb, Trappc13, Trim23, Shld3, Cwc27, Srek1ip1, Smim15, Plk2, Ankrd55, ENSMUSG00000114656, Il6st, Pdhb, Mnd1-ps, Slc4a7, Nr1d2, Nid2, Camk2g, Gm30108, Adk, Rps24, Gm26660, Anxa11, Slmap,
Dennd6a, Arf4, ENSMUSG00000090861, Pde12, ENSMUSG00000096052, Mir7672, Ncoa4, ENSMUSG00000115523, Ccser2, Mir5131, Ddhd1, Cnih1, Gmfb, ENSMUSG00000115100, Wdhd1, Socs4, Gm49150, Ktn1, Tmem260, ENSMUSG00000115312, Tmem253, Zfp219, Supt16, ENSMUSG00000097533, Sall2,
Traj40, Dhrs4, Rabggta, Btf3-ps18, Cryl1, Dleu2, ENSMUSG00000102151, Ints6, Clu, Polr3d, Mir320, Lgi3, Fndc3a, Rcbtb2, Sucla2, Akap11, Dgkh, Wbp4, Elf1, Diaph3, Pibf1, Dis3, ENSMUSG00000115821, Commd6, Uchl3,
Mir5130, Kctd12, Ednrb, Dnajc3, Gm5089, Zic5, Rimoc1, Gm2093, ENSMUSG00000087221, Rai14, 4930556M19Rik, Zfr, Golph3, 1810049J17Rik, Otulin, Gm49091, Zfp706, Gm26766, Ubr5, Klf10, Rims2, Ndufb9, Tatdn1, Myc, Asap1,
Ptp4a3, Lynx1, Sack1h, Iqank1, 1700025B11Rik, Polr2f, 1700088E04Rik, Pick1, Gm49486, Cby1, Fam227a, Josd1, Cbx7, Atf4, Rps19bp1, Xpnpep3, St13, Tob2, Gm49476, Pacsin2, Ppara, Zbed4, Creld2, Alg12, Selenoo,
Pfkm, Arf3, Rhebl1, Tuba1a, Gm49450, Gm25999, Gm49458, Slc61a1, Pcbp2, Atp5mc2, Adcy9, Anks3, Dnaaf8, Prm2, Rmi2, Litaf, Gspt1, Mir1945, Bfar, Pphln1-ps1, Rrn3, Mpv17l, Crkl, Ccdc74a, Med15,
Hira, Mrpl40, Klhl24, Yeats2, Gm10241, Parl, Fam131a, Magef1, Vps8, Map3k13, Gm24440, Ccdc50, 4632428C04Rik, Bdh1, Gm15743, 1700007L15Rik, Heg1, Fam162a, Mix23, Rabl3, Gtf2e1, Abhd10, Phldb2, Nfkbiz, Zbtb11,
Trmt10c, Riox2, Nsun3, Mrpl39, Gm49704, Gm49727, Chaf1b, Get1, Bace2, Synj2, Sod2, Riok2, Gm53028, Ppp2r1a, Hcfc1r1, Thoc6, Pkmyt1, Flywch2, E4f1, Mlst8, Spsb3, Nubp2, Gm50367, Kifc5b, Nudt3,
Anks1, Mapk13, Umodl1, Wiz, Cyp4f17, Morc2b, Zfp414, Rnf5, 2310061I04Rik, Gm16279, Gabbr1, ENSMUSG00000106106, Rcan2, Spats1, Gtpbp2, Abcc10, Bicral, Cimip3, Taf8, ENSMUSG00000103753, Sh3gl1, Ubxn6, Hdgfl2, Safb2, Slc25a41,
Gm17168, Akain1, ENSMUSG00000096988, Lclat1, Cebpz, Ndufaf7, Srsf7, Ttc39d, Dhx57, Morn2, Sos1, Map4k3, ENSMUSG00000054957, Lrpprc, Ppm1b, Kcnk12, Gm50039, Gm26612, 1700116H05Rik, Mpp7, Esco1, Abhd3, 4930563E18Rik, Mib1, Gata6,
Ttc39c, Gm50063, Impact, ENSMUSG00000086287, Zfp397, Zfp24, Iws1, Nrep, Gm10549, Epb41l4aos, Gm23639, Apc, Fam53c, ENSMUSG00000100320, Gm50405, Cystm1, Gm26672, Prelid2, ENSMUSG00000046487, Eif1a, Cep120, C330018D20Rik, Isoc1, Cdx1, Csnk1a1,
Txnl1, Wdr7, Zfp532, Gm50119, Psmg2, Cep76, Tcf4, Hdhd2, Cndp2, Fbxo15, 1810055G02Rik, Gm36608, Chka, ENSMUSG00000082848, Rad9a, Gm30082, Kdm2a, Actn3, Cfl1, ENSMUSG00000043488, Neat1, ENSMUSG00000098986, Syvn1, Snx15, Atg2a,
Rasgrp2, Prdx5, Trmt112, Esrra, Fkbp2, Cox8a, Bscl2, Tmem138, Cyb561a3, Vps37c, Dtx4, Zfp91, Lpxn, Gm44505, Vps13a, ENSMUSG00000046388, 1110059E24Rik, Abhd17b, Cemip2, Trpm3, Ptar1, Fxn, Plpp6, Spata6l, Cdc37l1,
Prkg1, Sgms1os1, Kif20b, Tnks2, Cpeb3, Cep55, ENSMUSG00000069554, Zfyve27, Slc25a28, BC037704, Gm50334, Fbxw4, Oga, Gbf1, Fbxl15, Xpnpep1, Add3, Dclre1a, Nhlrc2, Mir3086, Eno4, Rab11fip2, ENSMUSG00000091378, Zfp950, Cdnf,
Msantd7, Hspa14, Phyh, Mcm10, Atp5f1c, Kin, Fbh1, Hacd1, ENSMUSG00000086340, Etl4, Enkur, Thnsl1, Gad2, Pnpla7, Notch1, Trub2, Zdhhc12, Phyhd1, ENSMUSG00000083722, Kif5c, Rif1, Gpd2, ENSMUSG00000054181, 5330411J11Rik, Tank,
Phospho2, Cfap210, Slc25a12, Atp5mc3, ENSMUSG00000081762, Mtch2, Ldlrad3, Cat, Abtb2, ENSMUSG00000076234, Gm13875, Mpped2, Bdnf, Lgr4, Slc12a6, ENSMUSG00000096764, Fam98b, Dnajc17, Zfyve19, Ndufaf1, Stard9, Snord3b-ps2, Serf2, Wdr76, Mfap1a,
Ctdspl2, Mageb3, ENSMUSG00000081219, Blvra, Stard7, ENSMUSG00000103957, Zfp661, Mrps5, Morrbid, Ttl, Snrpb, Pak5, Mkks, Slx4ip, Gm56450, Cstdc1, Gm14133, Zfp1001, Abhd12, Psmf1, Csnk2a1, Nrsn2, Asxl1, 2500004C02Rik, Trp53inp2,
Dlgap4, Gm14169, Dsn1, Ppp1r16b, Plcg1, Pkig, Pigt, Wfdc2, ENSMUSG00000086453, Zfp335, Zfp335os, Kcnb1, 1110018N20Rik, Rnf114, Snai1, Zfp64, Tfap2c, Prelid3b, Adrm1, Dido1, Gid8, Fndc11, Gmeb2, Tpd52l2, Uckl1,
Zc2hc1a, Il7, Gm16685, Tpd52, Armc1, Pde7a, Hltf, Gm43672, Gm37136, Kcnmb2, Ttc14, Larp1b, Gm20402, Nhlrc3, Proser1, Wwtr1, Rnf13, ENSMUSG00000074513, Sh3d19, Rps3a1, Gm37933, Lrba, Mettl25b, Isg20l2, Nes,
Ttc24, Gm38392, Efna1, ENSMUSG00000086389, Gm15417, Crtc2, Cgn, Pi4kb, Gm4349, Hormad1, Rprd2, Otud7b, H4c14, Gm38227, ENSMUSG00000097299, ENSMUSG00000097539, ENSMUSG00000064796, Terc, Gm43534, Pde4dip, Sike1, Rbm15, Cyb561d1, Clcc1, Prmt6,
Dph5, A930005H10Rik, Rtca, Gm43569, Camk2d, Elovl6, Gm35986, Gar1, Aimp1, Tbck, Bmpr1b, Pdlim5, Dnajb4, Fubp1, Msh4, Acadm, Cryz, Tyw3, 1810013D15Rik, Cth, Trp53inp1, Cibar1, Runx1t1, Cnr1, Aco1,
Dnaja1, Mir207, Ube2r2, Enho, Gne, Tdrd7, Erp44, Invs, Slc44a1, Lpar1, ENSMUSG00000086470, Susd1, Alad, Whrn, Ttc39b, Hacd4, Klhl9, Gm26566, Gm12602, Plaa, ENSMUSG00000086251, Gm12797, Dhcr24, Scp2, Kti12,
Eps15, Faf1, Spata6, Gm29434, Hpdl, ENSMUSG00000094405, Tmem125, Nfyc, ENSMUSG00000084757, Zmym4, Zmym1, Gmeb1, ENSMUSG00000077323, Gm28872, Phactr4, Xkr8, Cep85, Stmn1, ENSMUSG00000092812, Rsrp1, Clic4, C1qa, Pink1, ENSMUSG00000098364, Sdhb,
Tmem82, Tmem51, Tmem51os1, ENSMUSG00000081179, Spsb1, Camta1, Acot7, Gm13174, Faap20, Cdk11b, Gm16023, Fndc10, Gatad1, Akap9, Cldn12, Steap2, Gm29254, Fam185a, Ccdc146, Gm43566, Rint1, ENSMUSG00000086769, Dpysl5, Eif2b4, Snx17,
Krtcap3, Prr14l, Maea, Tmem129, Tacc3, Poln, Haus3, Wfs1, Gm42983, Lcorl, ENSMUSG00000105459, Gm43837, Gm3716, Klf3, ENSMUSG00000097640, ENSMUSG00000106205, Shisa3, ENSMUSG00000106947, Dcun1d4, Ppat, Paics, Uba6, Mob1b, Rchy1, Thap6,
Cdkl2, Shroom3, Zfp326, Tmem175, Gak, Sart3, Iscu, Alkbh2, Coq5, Suds3, BC051077, Spring1, Rnft2, P2rx4, Tmem120b, Zcchc8, Pitpnm2, Mphosph9, Mtrfr, Kmt5a, Rilpl1, Gm43034, Fzd10os, Fzd10, Chchd2,
Gm42882, Mlxipl, Baz1b, Dtx2, Trim56, Trip6, Mospd3, ENSMUSG00000105408, Gm36266, Sun1, Zfand2a, Micall2, Foxk1, Zfp316, Rac1, Eif2ak1, Atp5mf, 2210417A02Rik, Gm43332, Casd1, Gmfg-ps, Sdhaf3, Gm26774, Rpa3, Umad1,
Gm45062, Coxfa4, Mdfic, Lsm8, ENSMUSG00000106874, Asb15, Ahcyl2, 2210408F21Rik, Thnsl2, Tmem150a, Tex261, Rab43, Hmces, Gm26636, Slc6a6, Grip2, Nr2c2, ENSMUSG00000045095, Suclg2, Foxp1, Washc2, 9530062K07Rik, Gm43863, Wnt5b, Iffo1,
Ndufa9, Fam234b, Zfp784, Epn1, Zfp444, Zfp28, Crxos, Napa, Kptn, Meis3, Gng8, ENSMUSG00000108671, Smg9, Bckdha, Exosc5, Ccdc97, Egln2, Gm44924, Prx, Plekhg2, Gmfg, Pak4, 2200002D01Rik, Zfp74, Zfp146,
Gm5113, Sdhaf1, Gm6871, Acp4, Syt3, Pold1, Scaf1, Tmem143, Syngr4, Gm44686, Aen, Mfge8, ENSMUSG00000108616, Mesp1, Sema4b, Pde8a, Tlnrd1, Tmem135, Gm44995, Rab30, ENSMUSG00000074024, Emsy, Wnt11, Gdpd5, Gm17931,
Lipt2, Arhgef17, Atg16l2, Rrm1, Trim34a, Cavin3, Gm45667, Apbb1, Cyb5r2, Dennd2b, Tmem41b, Swap70, Ampd3, Zbed5-ps, Parva, Xylt1, Rexo5, Eri2, Uqcrc2, Gm45112, Mettl9, ENSMUSG00000053358, Gm30928, Dctpp1, Rnf40,
Cfap119, Fus, Cox6a2, Chst15, Gm15582, Fam53b, Dhx32, Fank1, Glrx3, Fuom, Echs1, Scgb1c1, C330022C24Rik, Rnh1, Cd151, Gm10575, Tspan4, Kcnq1ot1, Tpcn2, Map2k7, Gm49320, Arglu1, Mir7654, Lig4, Abhd13,
Naxd, Ing1, Ankrd10, Mir7238, Coprs, Arhgef10, Dkk4, Polb, ENSMUSG00000110110, Ddhd2, Gm17484, Erlin2, Rab11fip1, Rbpms, Dctn6, Trmt9b, Pcm1, Zfp42, Wwc2, Fbxo8, Cep44, Clcn3, ENSMUSG00000045746, Sh3rf1, Cpe,
Csgalnact1, Zfp868, Zfp964, Zfp866, Atp13a1, Tmem161a, Abhd8, Zfp882, Zfp961, Med26, Tmem38a, Large1, Tom1, Gm45822, Hmox1, Smarca5, Scoc, Tecr, Nanos3, Yju2b, Trir, Tnpo2, Adcy7, ENSMUSG00000110216, Gm45766,
Amfr, Ciapin1, Coq9, Got2, Pdp2, Atp6v0d1, ENSMUSG00000104168, Cyb5b, Ap1g1, St3gal2, Znrf1, Tmem231, Wwox, Mlycd, Taf1c, Mir7687, Clmb, Mthfsd, Zfp469, Snai3, Aprt, Trappc2l, Galns, Fanca, Abcb10,
Tomm20, Zfp1006, Gm32856, Gm10717, Zfp266, Olfm2, Cdkn2d, Kank2, Prkcsh, Odad3, Septin7, Aplp2, Robo4, Gm48294, Hspa8, Gm48736, Gm35835, Arhgef12, D630033O11Rik, Nectin1, Cbl, Slc37a4, Cenatac, Gm47186, Foxr1,
Mpzl2, Sidt2, A830035O19Rik, Sik3, Dlat, Npat, Atm, Nrg4, Scaper, Gm7435, Cox5a, Clk3, Bbs4, Uaca, Map2k5, Gm36033, ENSMUSG00000093759, Dis3l, Hacd3, Gm47350, Spg21, Ppib, Snx1, Herc1, Lipc,
Tex9, Rsl24d1, Wdr72, Gm23609, Ddx43, ENSMUSG00000090724, Cox7a2, 9430037G07Rik, Adamts7, Rnf7, ENSMUSG00000101615, Pxylp1, Nmnat3, Prr23a3, Armc8, Dbr1, Dzip1l, Slco2a1, Tusc2, Ifrd2, Gm16343, Dag1, Qrich1, Wdr6, Pfkfb4,
Gm38004, ENSMUSG00000025646, Pth1r, Mlh1, Epm2aip1, Mir128-2, Stt3b, Golga4, Gm24044, Higd1a, ENSMUSG00000111079, Pomgnt2, ENSMUSG00000111873, Zdhhc3, ENSMUSG00000110834, ENSMUSG00000083518, 5730405O15Rik, Cdk16, ENSMUSG00000087390, Thoc2, ENSMUSG00000089443, Bcap31, Abcd1, ENSMUSG00000073051, Gm14848
